# AR (androgen receptor) (part 5 of 5)

Organism: Homo sapiens
Source: TFLink, small- and large-scale evidence

Targets, continued:
SLC25A45, TUBGCP5, PIP4P2, PDE4A, SLC25A11, OPRK1, ZNF281, ZDHHC6, HIC2, FSCB, IVNS1ABP, NPSR1, GALNT8, NUCB2, RFC1, CD164, ADAM15, G3BP2, VWA1, TMEM270, AXIN1, CD9, AKNAD1, NAT1, ZNF713,
BID, COL5A3, DNMT3B, HAPLN1, EDA2R, FOXN4, LAMTOR2, PROM2, ZNF205, DAZAP1, TMEM52, MPLKIP, ZNF684, ST6GAL1, PIAS3, SDHC, TUBA4A, ADAM22, ADSS1, HNF4G, LIMS4, HEATR3, TFF1, NOVA2, CARD18,
GPRIN2, PLA2G2D, KCNA5, PHOX2A, TMEM178B, FASTKD5, RGS17, FBXO24, MARCO, ACBD7, DAPK1, SAMHD1, SPINT3, TRIO, OPTC, PRR35, SPDYE3, ZFC3H1, SLC43A2, RGS1, SOX21, SPSB3, TYW1B, FAM20A, UBR3,
SAT1, PROK2, LGALS3, PLEKHA2, NLRP2, ZER1, TRIM67, ZDHHC11, C1QL4, INTS15, DPH3, PAFAH1B1, RICTOR, PTRH1, STIL, RHCG, AHSG, VWA2, ZNF385B, KIAA0319, IL26, BPIFB6, ANKRD16, ZNF514, RTL9,
ITLN1, MIR1915HG, TRMT61B, UNK, HYCC1, OR4E2, CABP2, SGK2, ARV1, CFAP410, LMBR1, COL19A1, RRAD, HNRNPUL1, DHRS7C, MC2R, RHOF, DUSP7, PLGLB1, CYP3A4, ZNF317, PSMB6, PCDHA10, LIN7B, TUBB4A,
IQSEC2, TUSC2, HBEGF, ALOX12, NUP153, CAMSAP3, CACYBP, DPCD, OR51B5, DYDC2, CYP4F2, SCN4B, VPS52, BORCS5, TOP3A, TNPO2, SUV39H1, RAN, TAS2R38, NMRK1, NR2F1, TENT5A, MFSD2B, SH3RF2, TRADD,
KLRK1, NINL, RNF121, ZNF140, FBXO9, HECTD1, SCIN, ISG20L2, BSX, RPS6KA6, BUD23, PCF11, RAX, ARHGEF10, P2RX4, TTC3, CSTF1, CR1, IL18BP, ZBTB8A, MMD, C1orf232, BMP10, GLIS3, PAQR7,
HES4, RDH8, TRAPPC2B, OLIG2, SPATA22, DDIT4L, CXorf38, CADM2, MAP2K3, GSE1, C15orf62, ETHE1, TMEM98, ARSF, GREB1, SRD5A1, RASGRF2, OR4X1, SHCBP1, MGAM, SYPL2, ATXN7L3B, SRPRB, STK32A, CNTLN,
CRYM, OGFR, ORM1, HSD3B2, LZIC, CPN2, MRPL16, RFC4, LEPR, DNMT1, KRT39, MCTP2, DMXL1, TRAPPC1, C14orf93, COLEC10, PPEF1, COMMD1, IGSF10, LRRC45, NUP160, SERP2, AKAP5, ZBTB34, VEGFD,
RIMS3, PDIA4, ACOT4, DCUN1D3, DAZL, ZNF345, ZSWIM4, ESR1, TRIM14, POU2F3, LOXL4, TIMM23, MTFR2, RPL38, GOLT1A, SYDE1, ARPC1A, NPPC, MBNL1, SHLD1, PCNT, COX7B, SOX8, MAP3K6, KLF16,
ADRA1D, DRC11, KIF24, LIN7A, BRSK1, OVGP1, MRPL49, CDHR3, NAF1, NCK2, OR5M8, DLGAP2, WAS, NFAT5, CPSF2, NAAA, MUC1, LENG8, CCL1, CNNM3, DTX1, ENHO, CCRL2, EMP2, DEFA4,
AMMECR1, MUC19, PARM1, VASP, MMP20, ABLIM2, USP22, GSG1L, SLC38A11, MS4A3, OR2A2, TRGV8, DGKG, RPS15A, SLC4A4, GLUL, ADGRF5, LRRC19, ARHGAP8, AR, ZNF57, YARS1, DHRS11, ZNF493, MLEC,
TCAF2, ANKRD18A, BAG5, FNDC7, DYRK4, LMAN2, NCBP2, CDKL2, ST8SIA6, TLE7, ERV3-1, LACC1, PRKACB, ZNF587, SOX9, GALNT16, MTNAP1, ZNF382, DNTTIP1, CCDC159, TRIM46, ZNF256, GGTLC2, API5, CALM2,
TRAJ44, LTB4R2, MTG1, RPL27A, SLC3A1, SYT17, CLEC2L, HELB, CCL21, TEX13B, ZNF765, PLSCR2, PCDHA11, FRZB, RILPL2, GIMAP2, TRGV9, RPL37A, RAB8A, CISD2, KANK2, EXOC4, SLC25A15, ERI1, NFIX,
SLC17A8, CLVS2, IMMP1L, HOXD12, GALNT1, WDR35, METTL14, FOLR1, PPM1N, COA7, BRD10, H2AC7, MIP, ARRDC3, LIPT2, MYL12B, CDH16, CARD19, ARC, SOD1, GJA4, AMBRA1, IRF7, GPATCH2L, TRGJP,
GPX1, PLB1, GATA3, TMIGD3, PWWP3A, SPACA1, ISL2, AURKB, LYNX1-SLURP2, AGPAT5, DCPH1, PCMTD2, PPP2R5D, UBE2Q1, ARL5C, P4HA2, LIPG, DHRS4, PTH, FARP1, ZNF101, GABBR2, SMARCA5, ECPAS, PTGFR,
OAS2, B3GLCT, POLR2F, OPA1, LDB1, SVOPL, NOS1AP, GARIN5A, TDRD9, PPP1R14A, RRP12, CTNND1, PKIB, CGGBP1, MYSM1, USP9X, TMEM70, HLA-DPB1, ZNF280D, ZNF791, CD300LF, ABHD6, TNNC2, LRRN2, ZFP28,
ALDH16A1, CA3, EDEM3, TTLL7, SLC38A3, PRMT1, SPTSSB, UQCC5, IFNG, SOX18, TUBA3D, MAMLD1, SMG1, MYH10, CCDC146, BNC1, EIF3E, OR52E8, HHAT, MARVELD1, APOC1, PXT1, SMAD4, PRRT2, CMIP,
SYT4, STK33, POMP, KBTBD6, SDK2, CCND1, ELL2, CPSF4, CSNK2B, TXNDC9, GABRA4, TBCD, ADAMTS13, ANAPC2, TAS2R1, PHACTR3, CTNNB1, NR1I3, TP53I3, RHD, DCDC2B, TRIM61, ENPEP, COX5A, GGA3,
TRIM26, FCHSD1, TIGIT, CCDC191, ANKRD37, GKN1, TSPAN4, LMTK3, RPA2, SLC19A1, RUFY1, NPAS4, RSPH14, OR2AJ1, WDR74, STRA6, HNRNPK, ZGPAT, A1CF, NCEH1, LMO2, ITIH3, RFK, CD52, KRTAP10-6,
ZFP36L2, TTF1, OGT, RAB44, FKTN, THADA, PRMT3, MNT, MAP3K14, TIGD2, SEC16B, CD27, PEX5, TMT1B, ZCCHC9, KIF22, CRAT, FIBIN, NOL6, FMNL1, GRAPL, CHURC1-FNTB, PURG, PLA2G4D, TIPE2,
TTLL10, CLIC3, CSF3, NEURL4, IFNA7, AGMO, BRAP, SHANK2, PPIL4, RBM19, SLC22A23, CCDC61, STPG4, PTP4A3, DNTTIP2, OR56A3, PFN1, TRMT9B, UPP1, KLHL21, SMAD2, FDX2, DNASE1L1, HS3ST1, MGAT5,
ITGB3BP, UNC50, ZFP30, PPP5C, SPAG9, RPL23, THEMIS, DENND11, KIF23, CHADL, PRR4, CLDN15, REM2, PLGRKT, SNW1, WFDC10A, FATE1, COL12A1, MYL12A, HCN1, ZNF827, DMTN, TJP2, MAF, PPT2,
KARS1, HOXD1, CFAP73, TRMT2B, CDKN1C, NPFFR2, HES5, SLC5A8, CXorf58, SNX4, ARMC12, ZSWIM9, EDNRB, H2BC11, CARMIL1, WDR76, SLU7, RC3H2, COPS4, CLSTN1, OSTF1, APCDD1, COA3, GLYATL2, NR1D1,
ADAMTS18, AGAP5, SPMIP10, FGF19, RBM41, KALRN, TRIM38, DHX15, FAM186B, NOTCH4, KLC3, IL32, GPR63, EBF3, TIMP4, NAGLU, TGFBR1, UBE2T, ST3GAL6, PNMA8C, PDE4D, PEX10, PSMB9, SEMA6A, HNRNPAB,
ASB13, RNF25, MYO5A, BEST1, ANPEP, TEKT3, POC1B-GALNT4, UST, FERMT1, AMELY, DNASE1, SLC25A44, TTC17, SHOC2, TRBV10-3, H2AC18, DACT2, RAB33A, EMX2, DNAAF8, YIPF1, CCT8, HYI, SMARCA2, SNX27,
CSH2, VPS4A, JHY, RFLNA, BRICD5, MICU1, MAGED2, GEMIN7, ENTPD4, TSPAN6, KIAA1549, WDR53, CFAP52, CHTF18, ATOX1, PLK3, TNFSF9, FAAP20, BABAM2, KRTAP5-7, ZNF582, ENDOG, CCDC62, SDAD1, SEC14L2,
GBA2, CISH, ELN, EMCN, ENTPD3, PDXP, ALPL, TAS2R9, NOP2, RUNDC3B, SPMAP1, HOXB9, LHX5, ENTPD2, DPF3, FAM107B, IGSF9B, ZBTB20, RPS6KB1, RPEL1, VRK3, ZNF80, FUT6, RPS10, MX2,
DRC10, H4C7, SCAMP4, B3GAT3, FCSK, COPS2, COL13A1, BCOR, RPS29, TCAF2C, PPIF, ZC3HAV1L, LRP12, FOXO1, HGD, SEPTIN12, UBE2D3, GPATCH11, HEPH, BUB1B, FBXL19, CSTF2, DUSP11, RPGRIP1L, OLFML1,
RCE1, YIF1A, ZMYND19, ZBTB14, RAB32, GPR137, CKLF, PYGM, IRX2, CCDC82, MAFG, FOXN3, TMEM106B, TFF3, RIPOR2, POLA1, RAB11FIP1, SMYD3, TEX264, BMPR1A, NGLY1, KRTAP4-3, CACNB3, PRSS56, PAXBP1,
CERS3, LSAMP, KRT40, FOSL1, FOXH1, ZNF287, CYP17A1, FPR2, CDKL4, IGLV5-45, NDUFS6, ATF6, CALCR, S100A1, CYP4X1, TRIQK, ANKRD12, TIGD6, ZBTB22, FAAP100, APOH, TMEM80, SRM, RAB12, MSANTD3,
EIF4H, KCNK6, CT62, CDC123, CORO7-PAM16, APOL6, LRP6, TROAP, PHGR1, TRIML2, ALG8, METTL21C, GNA13, KDM2B, EIF3B, FBXO36, GALNT13, AKAP10, CATIP, CAPZB, TOMM20, ZNF525, ACSL6, LRP4, ZEB2,
RWDD3, CD47, XAGE5, FHL2, UGDH, UBQLN2, NCAPG2, CLMN, ANKS6, DNAJC18, SLC10A2, CDKL5, MASP1, ZNF346, SLC29A2, BACE1, XRN2, TRAV34, MAGEB6, SLC25A17, PALM3, SERP1, GAB1, GMNN, NAP1L4,
CGAS, UTS2B, RRAGB, LRFN4, RASD1, BEX5, RGS5, PAXX, ZSCAN22, TAF1L, NTM, ODAD2, DEFB108B, ZNF622, KRTAP5-10, LCMT2, GEMIN5, XPC, CD302, C16orf96, LRRC74B, CDC14A, H3C1, H2AC12, DCAKD,
DPEP2, RPS13, ECHDC1, CRYBA2, LMAN1, DNM3, IGLV4-69, LINC02898, KCNK13, PRP4K, ARHGEF26, EXT2, CDC42SE1, NUDCD3, TMEM132D, ARCN1, ZNF888, POLR2G, PPP2R3B, TRPM3, ZMAT3, SFT2D3, CASR, C2CD3, JPH1,
CIMIP6, CHIT1, SARAF, IGLV1-36, SPRY3, LPL, ZNF503, ZBTB32, APBA3, CDHR2, SLC31A1, OR6C70, XPNPEP3, C1orf35, ZFP82, CHMP6, MAVS, PLAC8, CTSS, INCA1, TMEM268, CDH12, GFRA3, TOMM6, FBH1,
PALMD, GIMAP1-GIMAP5, KIAA0232, COA6, FBXO28, LAD1, SMG6, BUB1, H2BC9, SETD1A, CHAD, CD7, PNRC1, PARP2, PSMA8, RASGEF1C, TIPARP, PPP5D1P, YLPM1, FER, SP100, PTPRG, MS4A15, LRIF1, PSME3,
DUOX1, METAP1D, NYNRIN, STARD8, TEX101, ALAD, RBM43, EP400, NPLOC4, C16orf90, NDUFB1, TANGO6, EFS, GSG1L2, IGLL5, PPM1A, TRANK1, FER1L5, RABIF, ITGAL, FAM218A, SMPDL3A, SYBU, ADCK2, CFAP65,
ZNF521, NPR2, MYF6, HARS2, ZNF124, IGF2R, ZNF320, TINF2, CA9, TXNL4B, TMEM255A, GPC3, CXCL3, PCNA, POLD1, TREML2, COLEC12, TIGD3, COPE, RUVBL2, FNDC1, KMT2E, SLC52A2, ENPP6, NT5DC1,
GLI3, COX14, STX16, ADCY6, NCAM2, STIM1, UBE2L6, MPZ, CDS1, SNX33, PON2, TM4SF19, PTBP1, MAP3K8, CYB561A3, ILDR1, MRPS18B, KRTAP5-5, CEP104, DDX39B, POFUT1, DAAM2, FCAR, ZNF385A, SRRM2,
ALKBH8, VAPB, HDX, MAP3K4, ARMCX4, ERI3, SOCS6, KLHL31, DNAJC13, SLC17A2, GRIK2, OAT, OST4, ZNF619, PHPT1, PGAP3, MAPKBP1, ACOT13, PTGES2, ANKMY2, PNPLA4, LRRIQ3, ECRG4, CCDC117, CHD5,
ELAC1, NUP43, TUBB2B, LRRCC1, ECT2, TMPRSS15, TAS1R1, KCMF1, OXSR1, PDCD7, PIGT, COX7A1, SNTG1, NXPE4, ZFAND6, CCDC181, GPNMB, TSTD1, CENPO, RLN2, POLI, NFAM1, TRBV5-1, CIBAR1, SYDE2,
SNRPC, GDF10, SCARB2, CLEC20A, SLC46A1, MYORG, NFASC, REPIN1, BGLAP, FAM181B, FKBP2, SLC35D1, HAP1, KRT81, CARNS1, P2RY13, ILK, ROBO2, AKR1C2, CSHL1, TMEM160, DHDH, RNASE13, RNF111, GTF2H1,
ETFB, BICRA, FUT7, FMNL3, YWHAB, SPATA32, FXYD1, TEX46, IGFBP2, FAAH, PKD1L1, SRPRA, RASL11A, IGDCC4, NDUFS3, TUSC3, LRRC41, FGF20, FLJ20019, TMEM100, TBX2, TOR2A, ATAD3B, WNT3A, MRPS15,
CALU, APOC2, ATG9A, ZFP90, EVX2, ADAMTS9, SMIM22, CRISP2, GLTPD2, DCP2, EN2, FHIP1B, MTRR, B4GALNT2, CLDN25, M1AP, SLC19A3, SLC67A2, MT2A, ACTB, TP53AIP1, FERRY3, ZNF174, YIPF3, PRR15L,
PIEZO2, SLC7A10, NPB, KLHL17, FRG2C, MYO15B, CABLES2, TRIM29, CFHR5, SYTL3, FABP5, CALCA, GABRB1, DNAH14, TBC1D13, KCNH1, MSANTD4, OPN1SW, POLM, IL4I1, PROX1, CLDN16, TTLL2, SLC44A2, MAD2L1,
GOLGA6C, TMEM191B, SNX6, TRBV17, MUC12, PLAAT1, AREL1, GFM2, TSGA10IP, SRSF5, ENTPD7, IRGQ, KLK10, SMIM13, OR7D2, SRSF3, HAO1, SLC23A2, ENKD1, PSORS1C1, GIN1, LNX2, SOX30, TECR, MAGOH,
HDAC6, SPAST, MMP13, ST13, SULT2A1, IGHV3-16, TRAV21, TDH, BHLHA15, GPR62, FERD3L, PDE6C, KIFBP, SAXO4, KLK12, DENND4B, ENDOU, KLF7, TMCC3, ARSL, SACK1B, RESF1, KCNJ16, CAPSL, CDK5,
OR1J4, AXIN2, ZNF516-DT, SMAGP, NICN1, MRFAP1L1, AQP3, GSS, HKDC1, ZNF17, KLHL32, RCN1, UGT2B11, GPC5, PIP5K1A, IRF5, REEP6, PIK3IP1, MAPK11, SHC3, CPZ, ABCB4, CCDC71, ATXN7, ZNF404,
SHLD2, DEDD2, MED8, CEP19, PTRH2, KCTD18, CYB5R3, USP2, LRRC25, SERPINB12, ST3GAL2, PRIM1, NUDT18, DRAP1, PGCKA1, H1-2, ZNF804A, RAB34, SLC6A16, SAP130, PSMD2, SNORC, SANBR, TERF1, LVRN,
SEPTIN1, CALML5, PPP2R5E, TBC1D10A, RUBCN, HSPA1L, PFN2, MDM2, EMID1, KRTAP10-7, IGKC, NT5C2, KIRREL2, LATS2, FMR1, DNALI1, DPM1, IRF2, RTCB, CEP76, DUSP19, CYP8B1, SLFN12L, KRT5, CENPS-CORT,
PRKRA, MEN1, RNF38, MAGEL2, NGEF, MAT2B, TAGAP, DNAJB6, ATF4, BAAT, PLEKHM2, FZD6, TCEAL8, VRK2, FZD8, ITIH4, SEPTIN11, MAPK6, NDUFAF5, LRRFIP2, SEZ6, TMPRSS12, CIAO1, MROH6, COL21A1,
DPF1, OTUD6A, CMC1, RAB38, SCG5, CDK19, C8orf88, CCS, KLF17, ARHGEF39, UNC119B, CTDNEP1, KCNK3, ITGB1BP1, SLC30A6, PTPRQ, SLC43A1, DDC, MAPK1, MAPKAPK2, PALD1, MAP4, MRM2, AACS, MUC4,
PTPN3, NBPF11, SMIM39, ZBED5, CHMP2A, SLC27A2, HTR2A, HNRNPDL, EVC, DSP, CNNM1, SSTR1, LRRC59, CELF5, ASAH2, COPS9, FCRLB, HSPB6, CREBRF, CYP26B1, PLCXD1, ARMC7, PLPP6, TPCN1, CDK5R1,
FBXL12, SLC15A5, HOXD10, ALPP, ATP6V1C2, TM4SF20, DMAC1, GPRC5A, PSMD4, RAD18, MED23, SLC52A1, SLBP, MOB1B, C1orf52, TBCK, DTNBP1, NOP53, EPRS1, ARHGEF37, CRCT1, IER3, SNRK, F2RL1, ARHGAP4,
ATP5IF1, ZNF823, CSF2RA, ZBED4, AWAT2, LRRC8A, PLD2, SPO11, PUS3, PDLIM2, EPHA7, PHF3, RIOK3, SPTBN5, TLE4, TAX1BP3, NCKAP5L, ATF5, AKAP7, NMI, ACBD4, ZC3H6, RPS28, ELOB, ADGRG7,
BICC1, CASK, KCNJ6, ARHGAP32, RTCA, P2RX2, MYH14, ZC3H8, FNTB, MED30, WRAP73, GADL1, MECOM, BDKRB1, PCDHA4, KPRP, UCK1, SMARCD3, ANXA6, CCDC171, MAP2K6, CATSPERD, DNAJA4, NDOR1, WNT7B,
EIF1AD, JARID2, TCIRG1, ANKRD6, TRIM32, CEACAM6, NOL8, CIAO2A, RPS27L, IQGAP2, GSTM1, AMBN, ANKRD42, SMIM35, PUM1, USP12, CTRB1, ULK4, RSPH10B2, TAF1C, WBP11, DIO2, LRRC75B, ASH2L, GSC2,
NBPF26, CACNG7, TRAF4, IFTAP, PAEP, METTL15, ATF6B, MATN3, WDR64, C10orf90, NANOG, NOSTRIN, CNGA3, SAE1, PROZ, OLR1, SHISA8, PVR, SALL4, GGTLC1, BIN3, PXDN, IFNA16, MIB1, MAPK9,
SLC45A1, PRPF31, TMEM109, ISOC1, HAS1, KHDC1, CNOT1, AHCTF1, GCSAML, TMC5, SLC2A4RG, NOTCH2, TTC39C, XPO5, MRPL38, UNC13D, SLC30A8, RDX, LEPROTL1, RMI1, CRK, RFX6, FBXO21, DUSP5, GPRASP2,
RAB24, ZNF534, PDE7A, ADRA2C, NADK, CLK4, CALHM1, HAAO, MAGI1, STC1, H1-10, QDPR, RPL13A, CFAP126, RASA4, RETREG3, DSC2, CABIN1, CP, CCSER2, LRCOL1, CCP110, FRMD8, HIP1, HOMEZ,
CXADR, ATF3, H1-8, UNC13A, ADGRA1, ATP6V1D, TPRG1, SLC8B1, CELF4, ACTR3, CLPS, RAMP1, SLC22A8, GET4, LRCH4, CRLS1, UBL4A, COG8, ZNF3, GIGYF1, CCDC167, KMT2A, PIBF1, ASB2, M6PR,
MZT2B, TACC2, CD14, BCAS3, CYP4F12, CREBZF, SPATA25, MYBPHL, ZBTB5, MEF2D, PLEKHA3, NCBP2L, LIX1, KMT5A, KRT32, GJB2, PCDHGA10, AMT, INSL3, SNAPIN, HSD11B1L, URB1, PIK3CA, AK4, DNAJC19,
AADACL2, ALKBH3, C1QL3, EPHX1, SNTB2, HSBP1, CTSC, LARP1, VAX2, RD3, CAMP, DNAAF1, TBC1D9B, ERF, C1R, HDDC2, OTOF, TRAV1-2, SLC51A, OPN4, ZGLP1, PSD3, BIRC7, WDR93, BRCA1,
C1orf216, ZNF286B, UBQLN4, RPL32, FCF1, NSUN6, CFAP53, FAM25C, MARCHF1, SCUBE3, WDR55, HGF, ZNF669, RBP5, FDPS, TCEAL1, PHLDA2, LHB, ZXDA, PLXNA2, PCDHGA11, PERM1, TRAJ24, TBCE, CTSO,
LYPD5, FHOD1, SUSD3, ASB4, TARS2, TJAP1, CSTPP1, OR51T1, ETV2, GTF2B, TDRD6, NUTM1, TMEM89, CLPTM1L, TRAJ31, RPL26L1, TSNAX, SEC31B, CLSPN, LGALS2, TRIR, RAC2, CLCA4, AGRN, NKX2-2,
MYO18B, SLC4A8, PDHA1, ATOH1, SULF1, SCG3, PARVA, CYBRD1, LPIN3, CDK2AP2, LIMK1, YY1, CEMIP, ENTREP3, DBP, SHISA2, STIMATE, RASL10A, GPR143, TBC1D19, ZNF197, SLC71A1, S100A13, MCM6, OS9,
PTS, CELA2A, LRRC61, TRIM8, MAP3K2, COL9A3, PEX11B, SIPA1L3, PPP1R42, CCDC28A-AS1, SEC22B, THSD7A, IGLL1, ITGA2B, DNAI3, CRYGC, GLCE, TRA2A, WFDC9, HORMAD2, RAB28, SERPINA3, WNT9A, MAP4K5, INS,
TRMT10A, ZNF768, CPPED1, SLC6A5, OLFML2A, SMAD5, SIRT7, BMP8B, PTPRB, ARFGEF3, INTU, KSR2, HBG2, DENND6B, MCM3AP, MRPL33, SMG8, NEDD4L, LYZ, LUZP2, TMEM204, ARK2C, AUP1, MPZL1, ERGIC2,
MPP4, PDCD11, DISC1, FSCN3, EMP1, CTNNA2, PUS10, PLLP, ZIC5, NFKB2, C8orf44, IRAK2, PIR, DEPDC4, KMT2B, GRAMD2B, CCDC183, MBP, SUMO3, FLT3, DAXX, RSF1, PSMD6, PIM3, ARFIP1,
EPHB3, SLC25A26, DDX21, GAP43, FAT1, POLE, ACAD9, BPIFC, VSTM2B, WIPI2, NOM1, GJA3, ZC3H12D, HELT, WSB2, ZDHHC2, LYRM9, HOXA2, RARRES2, LZTS1, EXOSC7, GREP1, AK7, PHF24, NAA10,
FTCDNL1, SLC12A3, BMP4, MTHFSD, DDX5, OCSTAMP, CHRNA1, SMPX, TBKBP1, CCDC24, NAT9, ZNF490, ABCD2, ADAMTS8, RCC2, TRAJ48, PCDHGA6, RMC1, ABCF2, VGLL1, NMS, TTC13, CTPS2, U2AF2, PLEKHG4B,
TEX9, MTOR, STAM, LRRC63, MAGEH1, ZNF350, POM121, IRS1, ZNF829, PHB2, CSMD3, ASCL2, RALB, IGKV1OR2-108, MRPL41, ZNF853, USP17L18, C1QTNF12, RHCE, ZNF580, CEBPB, ADCY8, MORC3, ANKRD31, XDH,
CFAP298, TBPL1, ILDR2, C11orf98, IGHA1, INSYN1, TNFRSF1A, RAB27A, CCND3, CEACAM5, SSBP3, GMPR, PLK4, NEDD1, SOX6, FOXP4, BAIAP2, GOLGA6L9, BAG1, RELB, TIFA, PARP16, NCOA6, SLC6A14, RCAN2,
TLCD1, SETD6, IGHV3-43, IGSF5, BRD8, PSMA3, SBK2, TRAF6, ARHGEF11, NAA35, EFNA1, LONRF3, AJUBA, C9orf78, CPLX1, RD3L, GNRH2, MYD88, PTGER2, FARSB, ADGRE5, SRP68, TP53I13, EPPIN, FOXL2,
OLFML2B, SDK1, DTWD1, ALX4, TNFSF10, CPTP, IKBKG, OGA, PALLD, PRSS35, GORASP1, KCNJ2, MFRP, UTP6, PERCC1, AKT1S1, MYOT, SLURP2, RYR1, GPHN, SLC25A36, LALBA, SRRM3, GPR171, MME,
NUDT19, NUP42, FRG1, IGLC1, KCNG1, ENO1, H1-0, PRND, UBE2H, PPP1R12B, CCL7, ABHD11, CSGALNACT2, OGG1, C3orf49, PDGFRL, IL24, VSX1, SPON2, KLRC3, AGBL5, RUFY4, CDS2, PPP1R1A, ZRANB1,
AP1AR, NOD1, KCTD16, PIGF, TBC1D2, NIPA2, HDAC2, PRKD2, KCNA10, COX18, KCNF1, LEMD1, HLA-DPA1, ZNF599, ITM2A, TMEM88, PLEKHA5, TRIP6, MRPS24, CACNA1A, PRC1, MDC1, ITPRIPL2, FLVCR2, OR4S1,
DDX3Y, CRIPT, ENPP3, CGB2, YJU2, ZWILCH, FAM220A, ADRA1A, ACAA2, KASH5, PLD4, LIN37, SEMA7A, MAZ, MYO10, DLG4, KIAA0825, RHBDF1, OR2G6, YEATS4, LZTS3, SLC39A13, MSX1, SPAM1, IL36RN,
ELMOD3, CSNK1A1, SLC60A2, MEFV, NOAZFP, PAGE4, FAR2, GAPT, COL2A1, DOP1B, BRD7, SLC23A1, JUND, MAIP1, SZT2, MESP1, ZNF440, MKKS, DIAPH3, SIL1, TMCC2, IL4, ULBP3, RASA2, UFSP1,
TMEM254, ZNF589, FAM153B, SLC35E1, TMEM74, C6orf163, STYX, PABPN1, ZNF771, CST8, TSTD2, PCDHA13, UBA1, TMEM203, TNIP3, FRAT1, DLX5, METTL9, FADS3, FAM53A, FICD, MAGEC1, ARID2, MAGEA1, GFI1B,
CYP7A1, TMEM39A, NOXO1, RANBP3, ARSG, GCC1, IFI16, TGFB3, HEATR6, TRIB1, BRF1, C15orf61, MYOZ2, HOXD3, STK24, CNPY1, PDE4B, AQP10, FMOD, TEDC1, SPDYE1, SH3RF1, CYLD, GHITM, SAP30,
IMPA2, PPP1R11, CAV1, TADA3, SAA1, ZRSR2, UPK1B, LARP4, TBC1D23, IL1R2, CENPU, GLRX2, ABLIM3, EFCAB5, ADSL, UCP1, GLT8D2, HLA-DQB2, TTC21A, ADI1, SCT, ZNF574, PTGDR, UQCRC2, COL6A3,
OR10J1, DZIP1L, THTPA, TMEM71, DUSP9, ZNF248, FAM111A, COMMD4, VPS8, FIRRM, PJA2, OR2B11, PGBD3, ZBTB33, NUCB1, KCP, DCAF15, UCHL5, SNX14, OR4D2, PRSS51, TDRD3, ZNF302, PRG4, KLRF1,
DCXR, HOXC12, PRKCI, PRR25, ETV3, APRT, SLC25A42, HOXB2, GDF5, ATG4D, KNSTRN, GTF2IRD1, FIZ1, VWF, RAB3A, JKAMP, GBP1, HES6, NFKBIB, GDA, NT5E, REXO1, VTI1A, STAC2, EZR,
TPST2, DOC2B, PKP4, NXPE3, MCOLN1, FHAD1, FAM217B, AKR1C3, RNASEK-C17orf49, HLA-G, ST6GALNAC2, OR2T5, CTDSP1, CHRNA6, SIT1, IGLV9-49, DOK6, PDGFB, PKHD1, ARHGEF35, EXOC3, MED31, RNF7, TGFBR3, CHRNA9,
PLBD1, BAHD1, TGM2, PRDX5, OMA1, HSPA2, SAMD11, CENPC, LENG9, EXOG, CENPS, DTNB, SLC39A2, OR2L13, LOC112694756, CHCT1, PRMT6, KEAP1, ARHGAP6, NPIPB8, CYYR1, UBXN6, IKBKB, TSLIG1, THRB,
RAB8B, EP400P1, FAM171A2, DEPP1, TGFA, GPT, CHERP, CFAP20, ZFP2, CCDC106, MIR646HG, FUT1, NPIPB2, CBX8, ZNF322, KRT222, PCNP, CNOT2, DNAH12, ST8SIA3, GAREM2, AGTR2, MYL10, RNPEPL1, UQCRB,
PSMD8, RAB33B, CCNI2, CRIP1, PSMG1, IFI35, MAP2K1, KCTD9, STARD13, SHTN1, DPY19L2, KCNIP3, NDUFB3, STK32C, ZNF572, ZKSCAN4, JAKMIP1, STOX2, IRF9, IL5RA, LRRC37B, ZCRB1, DACT1, TFPT, OR2T33,
FKBP6, RP1, LRRC34, SLC46A2, GABARAP, APLP2, TNFRSF17, PUS1, PHOSPHO1, ARFRP1, MAPK10, OCIAD2, HYDIN, NEK9, EVX1, FGF9, PHRF1, OR2A7, RIN1, RAP1A, SLC4A10, CNEP1R1, EME2, PDZD2, ITSN1,
UBN1, PRR5L, GXYLT1, NR2C2AP, ANP32A, LRP2, RNMT, NTF4, NBDY, AMIGO1, ANKRD35, TAF4, SPNS2, ICAM3, MRPS35, GGN, PKNOX2, VAC14, CFAP69, MIDEAS, SMCO4, TMED9, LOC402624, ADAMTS1, NECAB3,
MRPS30, SPNS1, HMGN3, BSDC1, ZRANB3, KBTBD12, ZNF681, DOCK6, PPIH, MSH2, MTDH, OTOA, CFAP95, EFNA5, TUFM, IGLV3-21, POLR2B, TM4SF5, SLFNL1, LYL1, CLIC6, VLDLR, RTN3, UFC1, NWD2,
OTOP2, DNAJC28, HACD2, IFI44L, ZNF662, GNB4, ADAMTS19, POU2F2, TNS4, TREML4, CDC25A, TSNARE1, DDX19A, MYO5B, GPD2, NDUFC1, ZC3H11A, CRHBP, DGAT2, ETNK2, UGT8, ATP8B4, APPBP2, ADGRG4, GPD1L,
ADCY10, TSR1, CIPC, SPINK2, NMBR, UBL7, FEZF1, CDC45, GMPPB, RLN1, ETV4, NT5DC3, GMEB2, CRTC1, TRBJ1-3, CATSPER1, ABCB11, FAM107A, ATP13A2, RASSF9, JAZF1, MARK2, STARD7, VHLL, CHRNA10,
BMS1, IGFBP3, TMEM9B, GRIA4, SLC7A14, SNRPE, NTPCR, PLPPR3, PCK1, POLB, ZNF655, PLIN4, DNAL4, DALRD3, PKD2L1, NLK, USP31, SLC2A9, SIRPD, POU2AF3, VWC2, INTS5, SYNE2, ZDHHC19, ELAVL1,
TNFSF8, LRRC56, IFT140, WNT9B, SENP1, DENR, RAB6A, PEX7, UBA5, SPMAP2, PHOX2B, BSCL2, PRMT2, DDX54, NRBP1, CYP2C8, METTL27, AMOTL1, TMPRSS13, RSBN1L, TICRR, HES2, OXNAD1, AGR3, GVQW3,
GPBP1L1, FMR1NB, RNF215, AMOT, CACNA1S, SP4, VCF1, TRAV3, FREM3, VHL, CCDC74B, LASP1, TEX44, LGALS14, ZMYND11, APOBEC2, PPP1R14C, KCTD20, USP37, YY1AP1, NRAP, USP5, NDC80, MROH1, XTBD1,
ETV7, BBOF1, MVB12A, ZNF175, OSBPL10, GGACT, CETN2, TSPAN7, LCE1F, CTU1, FNDC9, ANXA11, ANKS3, PPT1, PGR, FABP3, ZBTB1, ALG2, DGKA, ESPNL, GHRL, ANKRD7, ITGAV, SMIM29, HMOX1,
ANAPC16, TRAV12-2, PKDREJ, PROCR, DHX30, DNAJC3, SHF, MLH3, TMEM220, SLC37A3, MAPK1IP1L, FLAD1, TIMM23B, STX3, RPTOR, ARF6, LTBP4, LMO1, LEMD3, RNF227, BTN2A2, MPHOSPH9, RHNO1, MAFF, SMYD1,
ENGASE, PPP1R36, ANKRD53, KRTAP23-1, TMEM225B, ABHD14A, MBTPS1, MIER1, SQOR, STAT5A, ZNF644, DCBLD1, PI3, ZC3HC1, ARL6IP1, MS4A4A, UBAP2, STARD3, ESCO1, FPR3, BCKDK, OARD1, HTRA1, SLAMF8, CACHD1,
CMTR1, KCNG3, ANLN, DDX49, HES1, ZNF83, GDPD2, ZFP36, BCORL1, HERPUD1, NCKIPSD, MYLK4, SCAMP3, CALCB, C1QTNF1, RAD51AP1, SON, MAP3K13, COTL1, PTBP3, CHRM4, BLOC1S1, ABCA6, ZNF721, SUSD2,
RBMS1, LYRM1, RSPH10B, WDR5B, ALDH4A1, KIAA0319L, GALNS, NRP1, FBXW8, CLCA2, BTBD18, LMTK1, ZNF429, A3GALT2, HPS6, WDR27, GAR1, NEXN, LZTFL1, STXBP3, LRRC74A, BABAM1, DLD, C2, SAMD10,
STMN3, ABCC4, ANKRD20A1, EXOC5, CDC42EP4, PDCD1LG2, RNASEL, PTGES3L, MMP3, USP48, GNAI3, DOK4, ZNF667, PSG11, KRT2, ZMYM4, TPBG, F8, DOCK4, CLEC4M, TONSL, FGF1, PLPP3, ARHGAP11A, CROT,
TMEM150C, NHLH2, RERGL, RFPL2, CDKN1B, BMP2K, DDX11, UPF1, DCTN6, FSAF1, C1QB, OR2AT4, PIGC, FGFR1OP2, IER3IP1, GABRA6, TBC1D17, ENOPH1, HOXD9, CNTNAP2, CARD17P, NFKBIE, IREB2, ARL6IP6, RAVER2,
MAGEB2, SIDT1, TNFSF4, IP6K2, DPY19L3, KIF18A, SPX, THAP4, MAGEA11, CDC23, QTGAL, ATF7, GNG10, PHF2, MMP16, CDC25B, ZNF800, PITX1, SCARF2, ULK2, GPATCH1, WBP1L, BMP8A, ENC1, CFAP299,
LSMEM1, MYO3B, MAP7D2, CHN2, CXCL6, MBD1, BLNK, UBA6, PACS2, RTN4R, GTSF1L, PRKAR2B, ADORA3, GNPNAT1, ZNF75A, RNF122, ARIH1, UBXN2B, FKSG63, HAVCR1, BICD1, POMGNT1, TCHHL1, NOXRED1, EOGT,
PTPN9, SACK1G, IGFBP1, HAPSTR1, PPP4C, TMEM59, CCDC142, SRBD1, TBXT, ARMC9, TK1, S100A7A, SSBP1, EMILIN2, DCST1, DNAAF9, RXFP1, ENDOD1, PPM1J, HABP4, NEK2, IGLV10-54, OR2V1, CEP70, ATF7-NPFF,
DNAJA1, ASS1, MAMSTR, TMED8, RIBC2, DTD2, EIF6, ZBTB46, DLG2, INMT-MINDY4, C18orf63, RRP15, MARCKS, ACE, POLR2A, ZNF860, PDE8B, KIF6, HDDC3, NCMAP, MGARP, ENKUR, NDUFA12, DLC1, PPFIBP1,
ATPAF2, NDUFB11, NFE2L1, SLC25A53, PGD, LAMA2, POM121C, EOLA1, RING1, HNRNPR, SPIB, PCDHB9, CLDN11, KLHDC9, ZNF420, MAPK3, PMP2, DEGS2, IGF1R, KCNA7, PCP2, PPP4R3A, KLHL38, BPIFA3, TENM3,
MMP8, CAMSAP2, BBC3, NADSYN1, ZNF566, PITX3, SULT1A2, AARS2, C14orf39, CRYBG3, PDP2, BRI3, NXPE1, TMEM238L, PRDM1, BCO2, FAR1, MAB21L2, CXCL16, RPP30, PIK3R2, CHST7, MAP1LC3B, ERVFRD-1, TCOF1,
LRIG2, BTG1, PWP1, ZDHHC23, IL1B, EPPK1, MAP2K2, CYB5B, ZNF836, MARCHF7, LPGAT1, ACTC1, ABHD17A, PAQR3, FLYWCH1, SOSTDC1, MRPL18, DSN1, GPR75, MIER3, UBE2F-SCLY, MOB3B, APLF, MED6, RPL19,
STAU1, PPDPFL, OR52A5, FTCD, ZNF543, NAGPA, E2F4, PFN4, XKR8, C11orf21, FBLN1, MMP10, SNX21, AHCYL1, ROBO3, GATC, EPX, ZNF142, COPS3, FBXO7, SKOR2, ATXN7L1, FAM90A1, GZF1, HTRA3,
WASHC5, TMEM72, POLR3F, TIMM8A, HRAS, SYCP3, RUNX3, FOSL2, C10orf71, CA5A, DGKH, TEAD4, PARN, ADAMTS17, GPR37L1, USP6NL, BRD3OS, ZDHHC3, RHBDL3, FCGRT, TSPAN12, TRIL, MYOZ3, CHRM3, RNF6,
ZNF560, CDK16, UBE2O, USP18, MT-ND6, ZDHHC8, THAP5, PEX2, SERPINB13, TAB3, CDV3, ANAPC11, MEAF6, RPP38, VASN, INSYN2B, PAPOLA, HMGXB4, UFD1, DEFB125, RNF17, PCDHAC2, NAALAD2, HOXB3, TRAV8-3,
NPIPA1, SENP3-EIF4A1, EEF2, ALDH18A1, LTC4S, TRAJ37, ORC1, MALL, PTX3, BTNL8, DNAJB8, SPOCK1, FGFR4, OR8G1, PHAF1, ARF3, SMIM2, RALBP1, CAV3, SYN2, SACS, ATPAF1, CACNB4, GK, EN1,
PRKCB, SHISA9, STARD3NL, PI4K2B, LOC440313, NDUFS2, SSTR2, CEACAM7, FIBCD1, CASQ1, TEX10, CSN3, NUP210L, MAGEA8, FA2H, IL17RE, RHOA, MT1M, HMGCS2, CR2, PCP4, PSMG4, KCTD11, SV2C, PCYT1A,
EIF4E, CD300LD, ACOT11, GOLGA6L6, MGME1, CCDC78, CREB3L3, TCN2, NFKBIZ, CEP290, SEC63, BHLHE22, DYNC1H1, THSD1, NXT2, ZNF285, CSRNP3, IFIT1, SPSB4, SPMAP2L, INTS2, SMCO2, JADE1, PRSS22, MAP3K5,
MMP2, ZNF335, ANGPTL3, NABP2, GAD2, PAXIP1, CALCOCO2, GNG11, MYO1F, KRT79, FBXO30, TMEM106C, SAMD9, TRAJ34, KCTD15, CCNDBP1, PIEZO1, DIO3, HOXA13, DPPA2, HPX, GUCA2A, FGF18, KRABD1, APLN,
ATP6V1B2, GATA1, AHNAK2, CLNK, REV1, AKAP9, SLCO1B3, C4orf36, CELA3A, GJD2, GLYCTK, SCP2D1, NBR1, SLC35G1, NAGK, GPX3, SUMO2, GON7, LRRC47, PRPS2, ZNF875, MMACHC, REEP5, BHLHE41, HOPX,
EIF4B, MEA1, C20orf96, STK35, CD247, C19orf85, TDRD15, FOXD1, RPL21, IPO8, RNF185, C19orf84, FANCL, TNRC6A, NAV3, SCAPER, MISP, INO80, CLTC, MYL3, SOX2, LETMD1, STMP1, USHBP1, STEAP4,
EIF2AK4, VWA5B2, ATP6V0E2, PCDHA6, TMEM156, IL1RAP, DNAAF19, PTPRF, ACLY, OR2J3, ASCC3, WDR87, RITA1, YIF1B, TSPAN31, CSNK1G1, TCF12, SGMS1, SS18L2, ZNF576, TMEM240, ZNF449, RASA3, PRLR, TMEM269,
MYBL1, CPED1, WASF2, RNF180, PCMTD1, ZSCAN2, TNK2, UQCRHL, DDN, RASSF8, HJURP, ODAM, MRGPRF, TCP11L1, CUEDC2, ACTR3B, PIGG, PRR3, PRKCQ, C3orf70, MTLN, PIK3CG, FIBP, AKAP3, KRAS,
PCDHGB5, IL36R, CNTNAP5, PRPH2, CRACDL, SCLY, TLR2, OSBPL8, RPS8, ZNF726, PRB2, PMFBP1, TRUB1, CDPF1, GAS2, CACTIN, RGS7BP, VAPA, SERAC1, ZNF79, ZNF20, TRIM2, PLEKHA1, LINC02872, CIDEA,
KCNQ1, ST6GALNAC6, TDRD1, MUC17, GARIN3, CLUH, SOX7, GINS4, FAM135A, SPEF2, SRP72, ANHX, C3orf80, ANGPTL8, DFFA, SYNRG, SCN4A, CKLF-CMTM1, MS4A7, TMPRSS11E, GABRQ, ITFG1, BAG2, COQ7, RTKN,
EPHB2, NEUROG1, ATP2B4, MESD, USP14, ERCC6, RNF149, CHST3, ACTG2, STX5, ZNF691, TBX3, SLC38A12, ACP7, PCDH10, UBXN4, TMEM129, PHF5A, THRSP, DDX28, LAMC3, ATM, DEPDC1, IHH, WRN,
DMRT1, SPN, REXO4, MLLT1, PHF10, USF2, ARSH, GTF2H4, ENPP4, APOA4, RAB40A, DDIT4, ZNF598, APOC3, EIPR1, STAT1, IL1RN, SH3BGRL2, TYRO3, KCNK4, NT5C3B, WNT3, COL1A1, MTPAP, STPG1,
SCYL2, AIP, TRIM28, RNF113A, RAD23A, CAMTA2, CYLC2, ITGA5, OR4K15, PALB2, SESN3, ADH4, HECW1, BMI1, C1QL2, HIVEP2, DCUN1D1, SEPSECS, TRBV7-1, HAUS7, CAVIN4, SRSF11, ANTXRL, PPP1R27, B4GALT6,
MISO1, TMEM196, KATNAL2, HRH3, SUPT5H, SHH, OR6N2, SURF6, TM4SF18, RNF220, KCNJ3, CHD6, CHP2, GLYATL1, YKT6, CD37, PLEKHB2, ZNF639, ACTR5, ARFGAP2, HDLBP, OR1Q1, CAVIN2, PLEKHS1, UBASH3A,
CACNA1D, BOLL, SF3A1, SPRY2, PLCG1, BTAF1, PRSS46P, KRT28, XPO4, PHC3, TIMMDC1, ZNF766, ZNF441, ATP5MF-PTCD1, CNTNAP3, RIOK2, ZC3H7B, ZNF728, SFN, PLA2G12B, CCT2, S100B, GALNT11, FCMR, RAPGEF1,
RELN, ISLR, RBPMS2, METTL17, SH3PXD2B, BNIP3L, PLOD3, JAKMIP2, GPR152, FUNDC2, GALNT14, RPH3AL, ALG3, CDH24, CD82, MAGED1, GGCT, DLGAP4, AKR7A2, ACE2, EPHA3, SDC2, PRSS33, GSN, CSRNP1,
FCRLA, LRRC4C, THEM4, IGDCC3, NDRG3, OLFM2, ATAT1, C18orf32, LAMB2, ZNF451, TOP1MT, SLC25A20, NRSN1, EDN1, OXCT2, ARHGEF7, MEST, IL31, CFL1, NOTCH3, FKBP7, RFTN2, TRNT1, FH, NIF3L1,
PABPC5, NUDT15, RABGEF1, GAPVD1, ZNF284, ACTL7A, TAL1, CPQ, S1PR5, BIVM, NLRC4, ETFBKMT, CCDC126, CARD14, SDC4, SPATS2, SH2B3, TXNL4A, CTBS, FLII, NPRL2, CAV2, KLHL15, CEP120, CGA,
ADD2, OR2A14, CIB2, GMIP, SNX30, TRAJ61, C1orf185, PCDH19, FBXL6, HIBADH, IRAG1, ATP5MG, FBP2, STXBP1, DEFB119, AVPR1A, KLHDC8A, MACIR, JMJD8, GSX2, SCGN, POLH, PPP1R7, AAMP, SNAP29,
KIF21A, CFAP157, MTO1, SDF2L1, DPP3, SLITRK6, ICMT, PAPPA2, BAD, CNTN3, SH3BP4, ZNF749, EML2, CD36, ARL9, DUS4L, MAPK7, FUCA1, RDH16, TRAJ22, USP46, WNT2B, STAT6, CYP27C1, IVL,
GDAP1, GPR137B, CIART, NEK8, DEXI, POU1F1, MCRS1, ATP6V0A1, VSIG8, DDX52, TPRKB, CCDC148, XPNPEP1, DPY19L1, TPD52, NCR1, CYP26A1, VAV1, SPACA7, RDH14, THBS2, ASAP3, PARPBP, C3orf18, CTAGE1,
FAM3C, SPAG6, SOCS3, EFCAB7, HCN4, EXOSC9, CITED4, GAA, FFAR2, IFT46, TMEM125, BRCA2, ARG1, CD83, ELP1, EARS2, DPPA4, HTRA2, PEX5L, ASB11, NR2C2, BAG4, RAB3IL1, CCR6, BAIAP3,
HLA-DOA, AP4S1, TXNDC12, ASH1L, FANK1, KLF10, POLRMT, ACIN1, TLL2, GDNF, ZNF74, FEZ1, PIP4K2B, NPM3, TAF8, TRIM42, PRKAG3, SELENOT, ATRAID, FIP1L1, RNF145, KIFC2, TSPAN3, KLHL5, RAB3IP,
DIAPH1, NDUFB7, MPND, YIPF4, FAM180B, C5, APLNR, CORO1A, CDH26, CYP1B1, ELAVL2, FOXO6, HTR5A, KRTCAP2, ERICH6, KCNT2, THY1, LYNX1, FCHO2, ATP6V1G2-DDX39B, ELOVL4, INIP, SGTB, BMPR1B, PDE6D,
VKORC1L1, GNE, NDFIP2, STX8, MCEMP1, CDCP2, ATP8B3, CRCP, SMIM9, VEGFB, WDSUB1, HIGD1A, SYNCRIP, STK40, PCDHGC5, MALSU1, IGKV2D-30, MEOX1, TUBA8, C19orf67, LGI2, CCKAR, EPOP, FRMD4B, AFP,
PTGDS, FBXO8, ZC3HAV1, TMEM245, BRINP2, SPRING, EFNA3, GTF2F2, PNPLA6, OR10AD1, WFDC1, CAMK2N1, UQCC2, ARRB2, C22orf46P, TMEM235, C1orf56, GABRA1, ISCA2, C20orf141, TRPV3, NCAPG, PRDM5, TMEM47, SHROOM2,
NDUFAF1, ATP6V1G2, RAB15, CRLF3, PRR12, IFFO1, SPAG16, NKAIN3, SLC30A10, ESAM, VSIG2, MRPL17, PKD2L2, ATP5MK, MTERF3, RIMKLA, NUDT4B, UMAD1, BBIP1, DYNLT2, PDK3, THNSL2, NRAS, EIF2D, HEATR1,
DNAH17, TP53BP2, RGP1, LEPROT, FRRS1L, GPR173, JMJD7, ZFR2, WNT1, OOSP3, KCNC2, DUOX2, FKBP11, NSMF, NUP188, CCL22, PHACTR1, SOX13, CDK15, BMP7, SLC25A39, BAZ1A, PLEKHA8, IMPACT, ZNF549,
RASL12, GINS3, MAU2, CEP135, INTS3, OVCA2, PCDH8, CHPF, CSDE1, SYNGR4, CCDC174, PIF1, NLRP1, NAIP, ZNF507, CHGA, KLHDC2, RHOC, LINGO4, DYDC1, SHROOM1, ABHD10, KIR3DX1, MCAM, FBN3,
SCML2, IRS2, UBAC2, LARP4B, HMGN4, VEZF1, BTBD8, GLI4, HELZ2, PDZK1, SMARCAL1, NR2E1, SERPINB3, ERCC5, TARS1, MS4A18, GNG8, NEK3, MTHFS, KIF11, CATSPERG, ADRA2A, SLC4A9, DPYD, LACTB,
MYOZ1, AFMID, CNOT6L, TEKT2, ZNF629, RTL6, TAF9B, WNK3, PCDHGB4, LIFR, STX16-NPEPL1, EFNB1, RNASEH2A, SORD, MCUR1, FPR1, ADM5, DENND10, P2RX1, UBFD1, HOXD11, XPO6, CD8A, STK25, CXCR2,
UBE2L5, ARFGAP1, PNLIPRP3, SLC30A7, GALNT9, OR3A1, KIF1C, TIGD1, OSBPL11, INSIG2, SNRPF, EED, CACNA1C, CLCN2
